AKAP8
Homo sapiens, miEAA, NPInter mature

microRNAs (13):
- hsa-miR-500a-3p
- hsa-miR-376a-3p
- hsa-miR-100-3p
- hsa-miR-384
- hsa-miR-548c-3p
- hsa-miR-337-3p
- hsa-miR-216b-5p
- hsa-miR-1252-5p
- hsa-miR-494-3p
- hsa-miR-1179
- hsa-miR-376b-3p
- hsa-miR-3148
- hsa-miR-3127-5p
